substance P receptor binding
Mus musculus, Gene Ontology annotations

Binding to a substance P receptor.

Identifier: GO:0031835
Synonyms: neurokinin-1 receptor binding
Parent terms: is a neurokinin receptor binding
Aspect: molecular function
Evidence codes: IBA biological aspect of ancestor; IPI physical interaction; ISO sequence orthology

Genes annotated directly (2):
- Tac1 (tachykinin 1): enables, IBA; ISO
- Tac4 (tachykinin 4): enables, IPI with UniProtKB:P25103 PMID:12716968; IBA; ISO
